GO term: nuclear polyadenylation-dependent antisense transcript catabolic process
Species: Gallus gallus
Database: Gene Ontology annotations
Description: The chemical reactions and pathways occurring in the nucleus and resulting in the breakdown of an antisense transcript, initiated by the enzymatic addition of a sequence of adenylyl residues (polyadenylation) at the 3' end the target antisense transcript.
Identifier: GO:0071040
Parent terms: is a antisense RNA transcript catabolic process
Aspect: biological process
Evidence codes: IBA biological aspect of ancestor

Genes annotated directly (1):
- EXOSC10 (exosome component 10): involved in, IBA
